microRNA: gga-miR-12228-5p
Species: Gallus gallus
Database: miRDB v6.0
Method: targets predicted by MirTarget, scored from 50 to 100; a score above 80 is most likely real

Predicted targets, score 80 to 90 (25):
KCNJ6, MIER2, MAX, CRTAM, BTK, CBX3, TATDN3, PNISR, PFKFB3, ILDR2, TLE3, TSC22D1, ZNF503, ATCAY, MXD1, MAPK10, UBE2M, CA10, RPGRIP1L, SBF1, SH2B3, LOC426456, SORBS2, DDTL, USP14

Predicted targets, score 90 to 100 (8):
LOC101750035, MACO1, GNG7, EPHA2, RXRA, ESF1, ZNF362, RAB3A

Transcript models since retired from RefSeq, score 80 or more (66):
XM_015285581 XM_015274836 XM_015278172 XM_015285588 XM_015285599 XM_015275791 XM_004945962 XM_015278165 XM_015278170 XM_015285589 XM_015298332 XM_015292375 XM_015285578 XM_004935981 XM_015276256 XM_015297247 XM_015285580 XM_015276715 XM_015292373 XM_015273973 XM_015285584 XM_015299835 XM_004935987 XM_015278171 XM_015274391
XM_015278167 XM_015285582 XM_015285595 XM_015278168 XM_015292881 XM_015285576 XM_015279986 XM_015278140 XM_015275302 XM_015285591 XM_015298162 XM_015285598 XM_015285574 XM_015285575 XM_004948741 XM_015285570 XM_015285571 XM_015285585 XM_015297242 XM_015285572 XM_015285573 XM_015298650 XM_015285579 XM_015283145 XM_015277248
XM_015277663 XM_015285587 XM_015286092 XM_015292374 XM_015285577 XM_004935980 XM_015292278 XM_015285597 XM_015285583 XM_015283380 XM_015278169 XM_015288706 XM_015273565 XM_015278166 XM_015290911 XM_015297246
